NFATC1 (nuclear factor of activated T cells 1)
Homo sapiens, ChEA3 tissue library, endocrine glands

Content: genes co-expressed with the factor in samples of this tissue

Co-expressed genes (300):
LAMP1 RAB3GAP1 IRX2 TAB2 GMIP SLC36A1 SLC25A44 MEF2D KDM5C WAC NECTIN2 DDX3X SMG5 FAM131B ATXN1L RCBTB1 DIAPH1 GOLT1A MBP DUSP8 CCDC169-SOHLH2 ATP6V1H ELF1 MTMR1 PRDM4
RCAN1 TC2N EFCAB14 ENTREP2 WASHC5 LATS2 RELB CD4 MBNL2 HLA-A VCL HSPB8 GBF1 TRIP12 PI4KA SLC12A4 PDZD8 VAMP7 RP11-686D22.7 CDC50A WWP2 ASXL2 TIGD3 EPOP SRF
ZSWIM8 KISS1 TMEM185B SPAG1 CAB39L ETV3 ATP5PBP5 WASHC2C CAMSAP2 KIDINS220 TMEM74 CD59 GPR75 GLTPD2 OSGIN2 PRRC2B ASS1P12 AMOT TNFRSF18 CRACD DND1P1 KLRC3 HMCES AFTPH EIF3A
FBLN1 GGN FAM168B PALLD ARL8A WIPF1 MLLT1 TNKS2 SHOC2 SLC12A7 INPP1 PRRC2A DMRT2 BMI1 SHROOM3 RAB15 SWAP70 UPK3A FBXO3 GLS RSPH4A TBC1D1 CTSZ PEA15 LGALS8
RAB3GAP2 CEP162 PIEZO1 CEMIP2 BBC3 RAPGEF1 FBXO28 POU2AF2 KIAA1549L ENSA GLYR1 PIAS3 MGAT4A PLEKHB1 CANT1 MFSD1 SUN1 CALHM4 TMED10P2 PGM5P4 FAM13A RAB5CP2 GBP2 STEAP3 HLA-K
ATF4 RP11-761B3.1 ESRRG DCDC2C KLF17P2 GBA1 YPEL2 EMX1 ATP6V1C1 GAREM2 PTPN23 PTH ALCAM MRTFA WWP1 EID2 TMEM131 PIP5K1A RAPGEF5 DENND1C ATF6 HLA-C RP11-365D23.2 RP11-45M22.4 ZBED10P
ARHGAP44 FOXD4 USP44 TBC1D22B CYLD LRRC61 PREPL EPHA6 GTPBP1 TEX261 WWC2 CHN1 NPTN TATDN2 PLA1A NLRP5 PDCD6IP RP11-20I23.3 PPP2CB KDM6A CSRP1 CREBBP LRRC10B PEX5 MORN5
H1-10 KAT2B WASHC2A USP7 MAP3K14 CTB-60B18.10 ATP11B EPB41L3 KBTBD4 RP5-1187M17.10 PPME1 ARF3 RP11-407N17.3 ODAD4 TIGD4 ZDHHC5 FAM107B ACVR1B PLA2G4A TEAD2 RAF1 GCM2 SLC39A1 NUCB1 TEAD4
ADAM9 PICALM TDRKH UBR5 TJP2 RNF225 DENND2D HABP4 SYK MIA2 LOC102723475 OGA CASR MAP7 RAB7A ALDH3B2 ST13P21 HCFC1 NXPE2 CITED2 TEAD3 OR10V2P NCOA1 STK26 LRP10
UPF1 ZYX RP11-1281K21.1 CLCA3P KIF1C COBL SLC4A2 SYT12 GPR160 RP11-463D19.2 CLTRN RNF6 KIF5B RP11-603B24.2 DCTN1 ARFGEF2 PPRC1 PCDHAC2 RP11-287D1.3 CICP16 AMOTL2 SLC25A25 NUTM2E FBP1 TOMM40L
DIP2B ATE1 U2AF2 RNF185 SPATA2 ATP6AP2 LRP6 VMO1 NDRG1 PIGCP1 PLCL1 RABEP1 RP1-102G20.2 BBS7 GPR88 HDGF RB1CC1 TP53INP1 FOXD4L1 RXRA MCIDAS GBP1 RC3H2 RFC1 CCDC86
SLC6A1 ATP9A CXCL16 TAP2 ARHGEF37 CLIC6 RP11-456P18.2 CNTROB LMNA RP1-128M12.3 POU1F1 TM4SF5 OTP KCNJ13 ABCF1 MCL1 RAB19 KLHDC7B LYSMD3 IP6K1 ZFP41 SH3D19 JMJD1C BSPRY MYO6
